Relations of Homo sapiens PPP2CB in curated interaction databases, through Pathway Commons

PPP2CB interacts with AARSD1 (BioGRID) [PMID 22863883]; ABCC6 (BioGRID) [PMID 29704455]; ACP5 (IntAct/BioGRID) [PMID 21900206]; ACTBL2 (BioGRID) [PMID 19156129]; ADARB1 (BioGRID) [PMID 19156129]; ADRM1 (BioGRID) [PMID 35831314]; AHCY (IntAct) [PMID 28877994]; ANG (IntAct) [PMID 28777577]; ANKLE2 (IntAct/BioGRID) [PMID 19156129, 26186194, 26496610, 27880917, 28514442, 33961781]; ARHGEF2 (IntAct/BioGRID) [PMID 24525234, 27880917]; ARL2 (BioGRID) [PMID 12912990]; ASB5 (BioGRID) [PMID 24337577]; ATG7 (BioGRID) [PMID 22863883]; AURKA (IntAct/BioGRID) [PMID 24412244, 32989298]; AXIN1 (HPRD) [PMID 9920888]; AXIN2 (IntAct) [PMID 10698523]; BAG1 (BioGRID) [PMID 34428256]; BAIAP2 (HPRD) [PMID 14676191]; BCAR1 (IntAct) [PMID 28007913]; BHLHE41 (BioGRID) [PMID 23555304]; BRAF (BioGRID) [PMID 27034005]; BUB1 (IntAct/BioGRID) [PMID 24412244]; C22orf39 (IntAct/BioGRID) [PMID 21900206]; CAMK2B (BioGRID) [PMID 36736316]; CAMK2D (BioGRID) [PMID 36736316].
PPP2CB interacts with CAMK2G (BioGRID) [PMID 36736316]; CAMSAP3 (IntAct/BioGRID) [PMID 27880917]; CBX5 (IntAct/BioGRID) [PMID 20562864]; CCDC6 (IntAct/BioGRID) [PMID 26186194, 26496610, 27880917, 28514442, 33961781]; CCDC61 (IntAct/BioGRID) [PMID 26496610]; CCNA1 (IntAct) [PMID 17353931]; CCNE1 (HPRD) [PMID 11259605]; CCT2 (IntAct/BioGRID) [PMID 18782753, 19156129, 26496610, 35271311]; CCT3 (IntAct/BioGRID) [PMID 18782753, 19156129, 26496610, 35271311]; CCT4 (IntAct/BioGRID) [PMID 18782753, 19156129, 26496610, 35271311]; CCT5 (IntAct/BioGRID) [PMID 18782753, 19156129, 26496610, 35271311]; CCT6A (IntAct/BioGRID) [PMID 18782753, 19156129, 26496610, 35271311]; CCT7 (IntAct/BioGRID) [PMID 18782753, 19156129, 26496610, 35271311]; CCT8 (IntAct/BioGRID) [PMID 18782753, 19156129, 26496610, 35271311]; CDC20 (BioGRID) [PMID 26811472]; CDC42 (HPRD) [PMID 14676191]; CDCA4 (BioGRID) [PMID 33961781]; CDK16 (IntAct/BioGRID) [PMID 23602568]; CDK17 (IntAct/BioGRID) [PMID 23602568]; CDK18 (IntAct/BioGRID) [PMID 23602568]; CDK2 (HPRD) [PMID 11259605]; CEP131 (IntAct/BioGRID) [PMID 26496610]; CEP350 (IntAct/BioGRID) [PMID 26186194, 26496610, 28514442, 33961781, 35271311]; CEP43 (IntAct/BioGRID) [PMID 18782753, 26186194, 26496610, 28514442, 33961781, 35271311]; CEP72 (IntAct/BioGRID) [PMID 26496610].
PPP2CB interacts with CFTR (IntAct/BioGRID) [PMID 17110338, 26618866, 36012204]; CHUK (BioGRID) [PMID 36736316]; CIC (BioGRID) [PMID 29844126]; CILK1 (IntAct) [PMID 23602568]; CLEC16A (BioGRID) [PMID 36538041]; CRY1 (BioGRID) [PMID 25756610]; CRY2 (BioGRID) [PMID 25756610]; CTTN (IntAct) [PMID 28877994]; CTTNBP2 (IntAct/BioGRID) [PMID 18782753, 26186194, 28514442, 33961781]; CTTNBP2NL (IntAct/BioGRID) [PMID 18782753, 19156129, 26186194, 26496610, 28514442, 33961781 and 1 more]; CUL4A (BioGRID) [PMID 30945288, 32235678]; CYFIP1 (HPRD) [PMID 14676191]; CYFIP2 (HPRD) [PMID 14676191]; DDX39A (BioGRID) [PMID 32393512]; DECR2 (IntAct/BioGRID) [PMID 26496610]; DEPTOR (BioGRID) [PMID 35216969]; DISC1 (IntAct) [PMID 29961565, 31413325]; DOCK7 (IntAct/BioGRID/HPRD) [PMID 14676191, 21900206]; DYNLL1 (IntAct/BioGRID) [PMID 20360068, 35271311]; DYNLL2 (BioGRID) [PMID 35271311]; DYNLT2B (IntAct/BioGRID) [PMID 21900206]; EGFR (IntAct/BioGRID) [PMID 24412244]; EIF4G1 (BioGRID) [PMID 35831314]; EIF6 (IntAct) [PMID 17353931]; ELAC2 (BioGRID) [PMID 22863883].
PPP2CB interacts with ENSA (IntAct/BioGRID) [PMID 27880917]; EP400 (BioGRID) [PMID 29028833]; ERBB2 (IntAct) [PMID 24189400]; ESPL1 (BioGRID) [PMID 17604273]; ESR1 (BioGRID) [PMID 26389696, 33731348]; ESR2 (BioGRID) [PMID 29509190]; ESRRB (BioGRID) [PMID 24189400]; FBXL16 (IntAct/BioGRID) [PMID 27880917]; FECH (IntAct/BioGRID) [PMID 26186194, 26496610, 27880917, 28514442, 33961781]; FGFR1OP2 (IntAct/BioGRID) [PMID 26186194, 26496610, 28514442, 33961781]; FHL1 (IntAct) [PMID 20969868]; FMR1 (IntAct) [PMID 32814053]; FOXC1 (IntAct/BioGRID) [PMID 26186194, 27880917]; FOXD4 (IntAct/BioGRID) [PMID 28514442, 33961781]; FOXO3 (IntAct/BioGRID) [PMID 20110348, 26280018]; FSCN1 (BioGRID) [PMID 31298480]; GAD1 (HPRD) [PMID 15147202]; GH1 (IntAct) [PMID 17353931]; GOLGA4 (BioGRID) [PMID 35831314]; GRIN1 (HPRD) [PMID 11588171]; GRIN2B (HPRD) [PMID 11588171]; GRIN3A (HPRD) [PMID 11588171]; GSTA1 (IntAct/BioGRID) [PMID 21988832]; HDAC5 (BioGRID) [PMID 21081666]; HERC5 (BioGRID) [PMID 34147029].
PPP2CB interacts with HK3 (IntAct/BioGRID) [PMID 21988832]; HLA-B (IntAct) [PMID 17353931]; HMGCS1 (BioGRID) [PMID 26344197]; HNRNPH1 (BioGRID) [PMID 26760575]; HR (IntAct/BioGRID) [PMID 24981860]; HSF1 (BioGRID) [PMID 36339263]; HSPA8 (BioGRID) [PMID 32687490]; HSPH1 (BioGRID) [PMID 35831314]; IER2 (BioGRID) [PMID 33961781]; IFI16 (BioGRID) [PMID 25693804]; IFT81 (IntAct/BioGRID) [PMID 30021884]; IGBP1 (IntAct/BioGRID) [PMID 9647778, 18782753, 19156129, 26344197, 26496610, 27880917 and 2 more]; IK (IntAct/BioGRID) [PMID 27880917]; IKBKE (IntAct) [PMID 17353931]; INTS1 (BioGRID) [PMID 20133760, 26496610]; INTS11 (IntAct/BioGRID) [PMID 26496610]; INTS12 (IntAct/BioGRID) [PMID 26496610]; INTS2 (BioGRID) [PMID 26496610]; INTS3 (BioGRID) [PMID 20133760]; INTS4 (IntAct/BioGRID) [PMID 26496610]; INTS5 (BioGRID) [PMID 20133760]; INTS6 (IntAct/BioGRID) [PMID 20133760, 26496610, 34004147]; INTS9 (IntAct/BioGRID) [PMID 26496610]; ITGA4 (BioGRID) [PMID 22623428]; KCTD20 (HPRD) [PMID 14676191].
PPP2CB interacts with KIAA1549 (BioGRID) [PMID 27034005]; KLC1 (BioGRID) [PMID 35831314]; KRAS (IntAct/BioGRID) [PMID 24412244]; KSR1 (IntAct) [PMID 24525234]; L3MBTL3 (IntAct/BioGRID) [PMID 27705803]; LARP7 (BioGRID) [PMID 29845934]; LCMT1 (HPRD) [PMID 10600115]; LIN28A (IntAct) [PMID 34816099]; LRFN4 (IntAct) [PMID 22677168]; MAK (IntAct/BioGRID) [PMID 21988832]; MAP2K3 (IntAct/BioGRID) [PMID 31980649]; MAP4K4 (IntAct/BioGRID) [PMID 26496610]; MAP7 (IntAct/BioGRID) [PMID 26496610]; MAPT (BioGRID/HPRD) [PMID 1330687, 7616230, 16262633]; MARCHF5 (BioGRID) [PMID 34964862]; MARK3 (IntAct/BioGRID) [PMID 26496610]; MARK4 (IntAct/BioGRID) [PMID 14676191]; MAST1 (IntAct/BioGRID) [PMID 32707033]; MAX (BioGRID) [PMID 29028833]; MCC (IntAct) [PMID 17353931]; MID1 (HPRD) [PMID 11371618]; MLH1 (IntAct/BioGRID) [PMID 24412244]; MLH3 (IntAct/BioGRID) [PMID 24412244]; MOB3C (BioGRID) [PMID 37536630]; MOB4 (IntAct/BioGRID) [PMID 18782753, 19156129, 26186194, 26496610, 28514442, 33961781].
PPP2CB interacts with MTCL1 (HPRD) [PMID 14676191]; MTNR1A (BioGRID) [PMID 18448421, 26514267]; MTNR1B (BioGRID) [PMID 18448421]; MYBBP1A (HPRD) [PMID 14676191]; MYH10 (BioGRID) [PMID 19156129]; MYL11 (BioGRID) [PMID 19156129]; MYL12A (BioGRID) [PMID 35831314]; NAPA (IntAct) [PMID 28877994]; NAPG (IntAct) [PMID 28877994]; NDN (IntAct/BioGRID) [PMID 32529326]; NDUFAF1 (BioGRID) [PMID 26186194]; NEK4 (IntAct/BioGRID) [PMID 25798074]; NIF3L1 (BioGRID) [PMID 22863883]; NMRAL1 (BioGRID) [PMID 31796584]; NOSIP (BioGRID) [PMID 25546391]; NOTCH1 (BioGRID) [PMID 23022380]; NRAS (IntAct/BioGRID) [PMID 24412244]; NRBP1 (BioGRID) [PMID 35831314]; NSUN2 (BioGRID) [PMID 22863883]; OTUD6A (BioGRID) [PMID 35768646]; PABIR1 (IntAct/BioGRID) [PMID 27880917, 33961781]; PABIR2 (IntAct/BioGRID) [PMID 27880917]; PACS1 (HPRD) [PMID 14633983]; PDCD10 (IntAct/BioGRID) [PMID 26496610]; PDGFRL (IntAct/BioGRID) [PMID 24412244].
PPP2CB interacts with PFDN2 (IntAct/BioGRID) [PMID 19156129]; PFDN5 (IntAct/BioGRID) [PMID 19156129]; PFDN6 (IntAct/BioGRID) [PMID 19156129]; PHGDH (IntAct) [PMID 28877994]; PKN3 (IntAct/BioGRID) [PMID 26496610]; PLEKHA4 (BioGRID) [PMID 31091453]; PLEKHA5 (IntAct/BioGRID) [PMID 26496610]; PLEKHA7 (IntAct) [PMID 28877994]; PLK4 (BioGRID) [PMID 36736316]; PLXNA3 (IntAct/BioGRID) [PMID 21900206]; PMS2 (IntAct/BioGRID) [PMID 24412244]; PNMA1 (HPRD) [PMID 14676191]; PNMA2 (HPRD) [PMID 14676191]; POLA1 (HPRD) [PMID 11259605]; POLE3 (BioGRID) [PMID 35831314]; PPFIA1 (IntAct/BioGRID) [PMID 19156129, 26186194, 26496610, 27880917, 28514442, 33961781]; PPFIA3 (IntAct/BioGRID) [PMID 26496610, 27880917, 33961781]; PPME1 (IntAct/BioGRID) [PMID 19156129, 26186194, 26499835, 27880917, 28514442, 33961781 and 1 more]; PPP2CA (IntAct/BioGRID) [PMID 26344197, 27880917, 35271311]; PPP2R1A (IntAct/BioGRID/HPRD) [PMID 12370081, 14676191, 15936019, 18782753, 19156129, 23443559 and 11 more]; PPP2R1B (IntAct/BioGRID) [PMID 12370081, 19156129, 26186194, 26344197, 26496610, 28514442 and 2 more]; PPP2R2A (IntAct/BioGRID) [PMID 18782753, 19156129, 26186194, 26344197, 26496610, 27880917 and 4 more]; PPP2R2B (IntAct/BioGRID) [PMID 19156129, 26344197, 28330616, 33961781]; PPP2R2C (IntAct/BioGRID) [PMID 28330616, 33961781]; PPP2R2D (IntAct/BioGRID) [PMID 19156129, 26186194, 26344197, 27880917, 28330616, 28514442 and 1 more].
PPP2CB interacts with PPP2R3B (IntAct/BioGRID) [PMID 26186194, 26496610, 27880917, 28514442, 33961781]; PPP2R3C (IntAct/BioGRID) [PMID 26186194, 28514442, 33961781]; PPP2R5A (IntAct/BioGRID) [PMID 26186194, 27880917, 28514442, 33961781]; PPP2R5B (BioGRID) [PMID 33961781]; PPP2R5C (IntAct/BioGRID) [PMID 19156129, 26186194, 27880917, 28514442, 33961781]; PPP2R5D (IntAct/BioGRID) [PMID 18782753, 19156129, 26186194, 26344197, 26496610, 27880917 and 3 more]; PPP2R5E (IntAct/BioGRID) [PMID 19156129, 26186194, 26344197, 26496610, 27880917, 28514442 and 1 more]; PPP4C (IntAct/BioGRID) [PMID 17353931, 26496610, 27880917, 33961781]; PPP4R1 (IntAct/BioGRID) [PMID 26186194, 26496610, 27880917, 28514442, 33961781]; PPP4R3A (BioGRID) [PMID 35831314]; PPP4R3B (IntAct/BioGRID) [PMID 26496610]; PRKCB (HPRD) [PMID 8749392]; PRKCI (BioGRID/HPRD) [PMID 14676191, 35831314]; PRKN (BioGRID) [PMID 35509820]; PRR14 (IntAct/BioGRID) [PMID 19156129, 26186194, 28514442, 33961781]; PRR14L (IntAct/BioGRID) [PMID 19156129, 26186194, 28514442, 33961781]; PSMA4 (BioGRID) [PMID 35831314]; PSMA7 (BioGRID) [PMID 35831314]; PSMB6 (BioGRID) [PMID 35831314]; PSMC1 (BioGRID) [PMID 35831314]; PSMC2 (BioGRID) [PMID 35831314]; PSMC3 (BioGRID) [PMID 35831314]; PSMC5 (BioGRID) [PMID 35831314]; PSMD11 (BioGRID) [PMID 35831314]; PTGES3L-AARSD1 (BioGRID) [PMID 22863883].
PPP2CB interacts with PTPA (IntAct/BioGRID) [PMID 27880917]; PTPDC1 (BioGRID) [PMID 33961781]; PTPRJ (IntAct/BioGRID) [PMID 24412244]; RAF1 (IntAct/BioGRID) [PMID 21988832]; RAMP3 (HPRD) [PMID 14676191]; RECQL4 (BioGRID) [PMID 34921745]; RELA (BioGRID) [PMID 11591705]; RIN3 (IntAct) [PMID 32552912]; RIOK1 (BioGRID) [PMID 21081503]; RNF41 (HPRD) [PMID 14676191]; RNH1 (BioGRID) [PMID 35831314]; RPLP1 (IntAct/BioGRID) [PMID 21900206]; RPN1 (IntAct) [PMID 28877994]; RPN2 (BioGRID) [PMID 36168628]; RPRD1B (IntAct) [PMID 28877994]; RPSA (IntAct) [PMID 28877994]; RRBP1 (IntAct) [PMID 28877994]; RSPRY1 (IntAct) [PMID 28877994]; SAFB (IntAct) [PMID 28877994]; SDC4 (IntAct) [PMID 28877994]; SEC13 (IntAct) [PMID 28877994]; SEC23A (IntAct) [PMID 28877994]; SEC23B (IntAct) [PMID 28877994]; SEC24C (IntAct) [PMID 28877994]; SEH1L (IntAct) [PMID 28877994].
PPP2CB interacts with SEMA7A (IntAct) [PMID 28877994]; SEPHS1 (IntAct) [PMID 28877994]; SEPTIN2 (IntAct) [PMID 28877994]; SEPTIN7 (IntAct) [PMID 28877994]; SERPINH1 (IntAct) [PMID 28877994]; SERTAD2 (BioGRID) [PMID 33961781]; SERTAD4 (BioGRID) [PMID 26186194, 33961781]; SET (IntAct/BioGRID) [PMID 26496610, 28877994]; SETD1A (IntAct) [PMID 28877994]; SF1 (IntAct) [PMID 28877994]; SFPQ (IntAct) [PMID 28877994]; SGF29 (IntAct) [PMID 28877994]; SGO1 (IntAct/BioGRID/HPRD) [PMID 16541024, 19156129, 26186194, 28514442, 33961781]; SGTA (IntAct) [PMID 28877994]; SH3GL1 (IntAct) [PMID 28877994]; SH3KBP1 (IntAct) [PMID 28877994]; SHKBP1 (IntAct) [PMID 28877994]; SIKE1 (IntAct/BioGRID) [PMID 19156129, 26186194, 26496610, 28514442, 33961781]; SIPA1L3 (IntAct) [PMID 28877994]; SKIC8 (IntAct/BioGRID) [PMID 27880917]; SLBP (IntAct) [PMID 28877994]; SLC4A1AP (BioGRID) [PMID 35831314]; SLMAP (IntAct/BioGRID) [PMID 19156129, 26186194, 26496610, 28514442, 33961781]; SMAD4 (IntAct/BioGRID) [PMID 24412244]; SMARCA4 (HPRD) [PMID 14676191].
PPP2CB interacts with SMN1 (IntAct) [PMID 28877994]; SMN2 (IntAct) [PMID 28877994]; SMTN (IntAct) [PMID 28877994]; SNAI1 (BioGRID) [PMID 29331416]; SNAI2 (BioGRID) [PMID 23851495]; SNRNP70 (IntAct) [PMID 28877994]; SNW1 (IntAct) [PMID 28877994]; SNX9 (IntAct) [PMID 28877994]; SORBS1 (IntAct) [PMID 28877994]; SORBS2 (IntAct) [PMID 28877994]; SPINT1 (IntAct) [PMID 28877994]; SPTAN1 (IntAct) [PMID 28877994]; SPTBN1 (IntAct) [PMID 28877994]; SQSTM1 (IntAct) [PMID 28877994]; SRC (IntAct/BioGRID) [PMID 24412244, 28877994]; SRRM2 (IntAct) [PMID 28877994]; SRRT (IntAct) [PMID 28877994]; SSR1 (IntAct) [PMID 28877994]; SSRP1 (BioGRID) [PMID 35271311]; STK11 (IntAct/BioGRID) [PMID 24412244]; STK24 (IntAct/BioGRID) [PMID 17353931, 23455922, 26496610, 32707033, 35831314]; STK25 (IntAct/BioGRID) [PMID 23455922]; STK26 (IntAct/BioGRID) [PMID 23455922, 35271311]; STOML2 (IntAct) [PMID 28877994]; STON2 (IntAct) [PMID 28877994].
PPP2CB interacts with STRIP1 (IntAct/DIP/BioGRID) [PMID 18782753, 19156129, 25531779, 26186194, 26496610, 28514442 and 2 more]; STRIP2 (IntAct/DIP/BioGRID) [PMID 25531779, 26186194, 26496610, 28514442, 33961781]; STRN (IntAct/BioGRID) [PMID 18782753, 19156129, 26186194, 26496610, 28514442, 33961781 and 1 more]; STRN3 (IntAct/BioGRID) [PMID 18782753, 19156129, 26186194, 26496610, 28514442, 33961781 and 1 more]; STRN4 (IntAct/BioGRID) [PMID 18782753, 19156129, 26186194, 26496610, 28514442, 33961781]; SUPT5H (BioGRID) [PMID 35271311]; TAB1 (BioGRID) [PMID 21988832]; TAB2 (IntAct/BioGRID) [PMID 21988832]; TBC1D4 (IntAct/BioGRID) [PMID 27880917]; TBCCD1 (IntAct/BioGRID) [PMID 26186194, 28514442, 33961781]; TCP1 (IntAct/BioGRID) [PMID 18782753, 19156129, 26496610]; TERF1 (BioGRID) [PMID 20811636]; TFE3 (IntAct) [PMID 17353931]; TGFBR2 (IntAct/BioGRID) [PMID 24412244]; TGM2 (BioGRID) [PMID 35831314]; TIPRL (IntAct/BioGRID) [PMID 16085932, 26344197, 27880917]; TLX1 (BioGRID) [PMID 9009195]; TMEM41B (IntAct/BioGRID) [PMID 26496610]; TOP3B (BioGRID) [PMID 35748872]; TRAF6 (IntAct) [PMID 17353931]; TRIM25 (BioGRID) [PMID 29117863]; TRIM28 (BioGRID) [PMID 29955894]; TRIM67 (BioGRID) [PMID 36215168]; TRMT61B (IntAct/BioGRID) [PMID 21988832]; TTC1 (BioGRID) [PMID 22863883].
PPP2CB interacts with TTC33 (IntAct/BioGRID) [PMID 27880917]; URI1 (BioGRID) [PMID 27780869]; USP7 (HPRD) [PMID 14676191]; USP9X (HPRD) [PMID 14676191]; VBP1 (IntAct/BioGRID) [PMID 19156129]; VCP (BioGRID) [PMID 23383273, 35562734]; WDR12 (BioGRID) [PMID 22863883]; YWHAH (HPRD) [PMID 14676191]; YWHAZ (HPRD) [PMID 14676191]; ZFP28 (IntAct/BioGRID) [PMID 21900206]; ZFP36 (BioGRID) [PMID 21784977]; ZNF444 (IntAct/BioGRID) [PMID 26186194, 28514442, 33961781]; ZNF775 (IntAct/BioGRID) [PMID 21900206].
PPP2CB is in a complex with PIN1 (CORUM) [PMID 15664191]; PPP2R1A (CORUM) [PMID 15664191]; PPP2R2A (CORUM) [PMID 15664191]; RAF1 (CORUM) [PMID 15664191].